# HP_GENERALIZED_CEREBRAL_ATROPHY_HYPOPLASIA

Organism: Homo sapiens
Source: MSigDB 2026.2.Hs, Human Phenotype Ontology

Generalized cerebral atrophy/hypoplasia. Generalized atrophy or hypoplasia of the cerebrum. [https://orcid.org/0009-0006-4530-3154]

Members (15):
ADGRV1, CPA6, FGF13, GABRD, GABRG2, HCN1, PLA2G6, PRRT2, SCN1A, SCN1B, SCN2A, SCN9A, SLC32A1, STX1B, TBP

Exact source: HP:0007058
